Organism: Canis lupus familiaris
Source: Gene Ontology annotations
Aspect: biological process
Evidence codes: IEA electronic annotation

Genes annotated directly (1):
- SDC1 (syndecan 1): involved in, IEA

GO term: myoblast development
The process whose specific outcome is the progression of the myoblast over time, from its formation to the mature structure. A myoblast is a mononucleate cell type that, by fusion with other myoblasts, gives rise to the myotubes that eventually develop into skeletal muscle fibers.
Identifier: GO:0048627
Parent terms: is a cell development; part of myoblast differentiation
